Gene set: Sulfation Biotransformation Reaction Homo sapiens WP692
Species: Homo sapiens
Database: Enrichr library WikiPathways 2016
Set type: genes taking part in a curated pathway
Resource: http://www.wikipathways.org/index.php/Download_Pathways

Genes (18):
G6PD, GSR, PAPSS1, PAPSS2, SLX1A-SULT1A3, SLX1B-SULT1A4, SULT1A1, SULT1A2, SULT1A4, SULT1B1, SULT1C2, SULT1C3, SULT1C4, SULT1E1, SULT2A1, SULT2B1, SULT4A1, SULT6B1
